# nuclear retinoid X receptor binding

Organism: Sus scrofa
Source: Gene Ontology annotations
Aspect: molecular function
Evidence codes: IBA biological aspect of ancestor; IEA electronic annotation

Binding to a nuclear retinoid X receptor.

Genes annotated directly (1):
- NRIP1 (nuclear receptor interacting protein 1): enables, IBA; IEA

Genes annotated directly: enables, IEA (4):
- ARID5A (AT-rich interaction domain 5A)
- NR1H4 (nuclear receptor subfamily 1 group H member 4)
- RARG (retinoic acid receptor gamma)
- VDR (vitamin D receptor)

Identifier: GO:0046965
Synonyms: RXR binding
Parent terms: is a nuclear retinoic acid receptor binding
